Organism: Homo sapiens
Source: Harmonizome dataset HMDB Metabolites of Enzymes
Set type: metabolite
Association: protein-metabolite associations by manual literature curation
Measurement: association by literature curation

Genes (34):
APOA1, APOA4, APOA5, APOB, APOC3, APOE, CD36, CEL, CES1, CETP, CPT1A, CPT1B, CPT2, DGAT1, DGAT2, LIPA, LIPC, LIPE, LIPF, LIPG, LPL, MGLL, MOGAT1, MOGAT2, MOGAT3,
MTTP, P4HB, PLB1, PNLIP, PNLIPRP1, PNLIPRP2, PNPLA3, PNPLA4, SLC27A1

Gene list: TG(18:2(9Z,12Z)/22:1(13Z)/20:3n6)
Link: http://www.hmdb.ca/metabolites/HMDB52594
